Tcf21 (transcription factor 21)
Mus musculus, DoRothEA, low-confidence levels D and E

Confidence scale: A (highest, curated) to E (lowest, predicted from motifs or co-expression)

Confidence E, positive mode of regulation (564):
Abcc1, Or7g25, Taf12, Spata17, Ccdc141, Aspn, Upb1, A530016L24Rik, Ifitm5, Cdhr5, Colec11, Snca, Ren1, Kcns2, Fbxl7, Plac9, C1qtnf1, Cntn2, Pax4, Ptgir, C1qtnf2, Jmy, Lrrc17, Acsl6, Cavin2,
Nrl, Pacc1, AU021092, Myl4, Mctp2, Xrcc2, Marveld1, Cnn1, Adh1, Lbh, Col1a1, Fbln1, Tk1, Clec14a, Foxs1, Trmt112, Adamts2, Adamtsl2, Spata3, Dgkd, Scn4b, Nudt16l1, Antxr1, Dzip1, Trpc4ap,
Slc35f6, Pcdhb1, Tcp11l1, Glp2r, Sephs1, Bicc1, Capn10, Aldh1a2, Mal, Cygb, Sulf1, Plxnc1, Aoc3, Nrxn3, Inmt, Cnrip1, Snrnp35, Col14a1, Ccl21b, Tmem176a, Itgb8, Myh11, Pex14, Plxna2, Mmp23,
Pdgfrb, S1pr4, Ppargc1b, Acp2, Ctnnd2, Tmem100, Tacr1, Col16a1, Prcd, Nav3, Fmod, Rhoj, Kdr, Col6a6, Ndn, Ecrg4, Or5p57, Igfbp2, Spon2, P2rx6, Dcn, Nkx3-2, Ece2, Tbx2, Cercam,
Calhm5, Tpm4, Pde5a, Atp1b2, Sesn3, Or5p80, Ptgs1, Fhl1, Gria1, Gucy1b1, Myo1b, Sspn, Cldn18, Cul5, Hmgcr, Tbc1d2b, Nr1h3, Sulf2, Cyp3a44, Setx, She, Vgll3, Akap7, Supt20, Rps6ka3,
Ddx31, Gucy1a2, Pcdh10, Atxn2l, Gpr119, Gck, Abca9, Fxyd6, Gng11, Galnt16, Coro2a, Pdlim3, Pde1a, Eef1g, Fbxw7, Ranbp17, Igf2, Laptm5, Urod, Olfml3, Ccdc8, Bmp2, Myct1, Lima1, Fgf11,
Nfasc, Col5a1, Lum, Lhfpl2, Sun3, Tspan8, Edem2, Ggt5, Myo5b, Nr2f2, Tpte, Clps, Krtap14, Cybrd1, Tceal5, Plekhd1, Man1c1, Rhobtb3, Zeb2, Lhfp, Prickle1, Qprt, Bmp4, Slc16a2, Ercc4,
Tnxb, Scube2, Gli2, Zfp395, Tril, Pdgfra, Itga11, Stk32a, Cyp3a57, Tns2, Arhgap6, Rbm3, P2ry6, Ccbe1, Csf1, Pmp22, Cyp3a13, Pamr1, Samd11, Adamts8, Tmem74b, Fes, Dpysl3, Ccnl1, Ncapg2,
Pid1, Fbxo16, Col3a1, Mpg, Ccdc3, Efs, Pcolce, Ccl21a, Khdc1c, Pkdcc, Thap4, Il33, Loxl3, Greb1, Plekha1, Zc2hc1c, Zic4, Wdr35, Slc11a1, Ppfia2, Slit3, Cdh6, Lama4, A2m, Atp11b,
F10, Tceal6, Sfrp2, Khdc1b, Nrn1, Tmem182, Serping1, Sgk3, Fbln2, Jph4, Hsd3b7, Dtwd2, Bambi, Best3, Or7g31, Tbc1d1, Spata22, Tie1, Sparcl1, Faim2, Rasa4, Epha3, Rerg, Igsf23, Pde2a,
Ttc7b, Kank2, Ecm2, Cyp3a16, Edil3, Myh10, Ankrd13a, Tshz3, Prss35, Rhbdf1, Or7g17, Dync2li1, Sfrp1, Emcn, Usp3, Clcn4, Plekhn1, Acaca, Afap1, Ccdc154, Meis3, Unc5c, Fn1, Mdm2, Maob,
Tmem120b, Ppt1, Elmo1, Il10, Galnt17, Reck, Gpc3, Gng2, Castor1, Limd2, Iqcg, Scn7a, Msrb3, 2310022B05Rik, Urm1, Ncam2, Sash1, Adamts10, Myocd, Daxx, Rgs11, Pi16, Ptk7, Osr2, Prelp,
Shcbp1, Ccl21c, Hmgcll1, Rspo3, Zfpm2, Gpc6, Cdh5, Or7g34, Kcnt1, Hrc, Tceal3, Prdm2, Ddhd2, Mink1, Adgra2, Coasy, Duoxa2, Mfap4, Siglec1, Cd248, Ptn, Col6a2, Ddx11, Cyp3a41b, Ttll7,
Zc3h13, H2-Eb2, Mylk, Gpr26, Zfp423, Map4, Abhd14a, Rcn3, Htra3, Cd34, Enpep, Rspo1, Nlrc5, Or51g2, Bgn, Heph, S100a13, Ndnf, Irag1, Pear1, Wbp4, Grk5, Axin1, Nynrin, Tmem51,
Fam180a, Tm6sf1, Tnip3, Lrrc7, Meox2, Icam2, Psme4, Dennd2a, Gpc1, Intu, Gpx8, Efcc1, Ccl21d, Mical2, Eln, Phactr3, Col1a2, Olfml1, Cracr2a, Pla2g4a, Commd8, Dok6, Slfn14, Bltp1, Cyp3a25,
Khdc1a, Pcolce2, Uty, Agtr1a, Plin5, Glt8d2, Cgas, Myadm, Ltbp4, Aspa, Efemp1, Col11a2, Calb2, Slc7a7, Rem1, Hnrnph1, Adgrf5, Ier5l, Islr, Ecscr, Jam2, Atl2, Arid5a, Arsi, Cntn1,
Slc2a5, Coro2b, Zfp217, Xpnpep2, Tceal7, Ccl11, Tmem268, Exoc3l4, Bcl9, Dkk3, Rnf186, Cox6a2, Nr2f1, Emilin1, Mrc2, Pde4c, Pln, Aknad1, Igfbp3, Cdh11, Lag3, Bag2, Slc47a1, Prkg1, Mmp2,
Gna14, Dpt, Aldh1a3, Ift38, Kitl, Gas7, Fblim1, C7, Cyp3a59, Tmprss3, Egfl7, Fgf23, Lrfn5, Timp2, Thrap3, Prss23, Trpc6, Lrrc74b, Tspan4, Agtr1b, Matn2, Pabpn1l, Pla2g5, Mga, Bst1,
Tiam2, Tbx5, Oaf, Hnrnpll, Ecm1, Camk2n1, Pde10a, Ank2, Uevld, Aebp1, Mark2, Clip2, Acvrl1, Cep295, Slc4a3, Cdo1, Bdp1, Des, Fgfr4, Dact1, Grin2b, Hs6st2, Nectin4, Or9q2, Clec11a,
Insc, Ednrb, Cyp4x1, Gdf6, Hand2, Dnhd1, C1qa, Tmem108, Myoz3, Kcnmb4, Rarres2, Mgp, Dipk1a, Jup, Efemp2, Atf3, Hectd3, Frzb, Smpd3, Slit2, Cxcl12, Rab34, Gjc3, Gnat3, Heatr3,
Arhgef37, Rex1bd, Lgals3bp, Napb, Zfhx2, Zfp65, Sptan1, Apln, Slc51b, Cyp3a41a, Slc66a2, Tmco2, Sh2d3c, Glrx, Mis18a, Septin11, Pcdh18, Cyp3a11, Fdx2, Nfyc, Ogn, Gpatch2, Gbe1, Rbp1, Usp40,
Sema5b, Pld5, Pkm, Vstm4, Epb41l2, Arhgap15, Naa20, Arrb1, Ntf3, Fam227a, Usp54, Fam162b, Mtf2, Stx17, Tfap4, Igfbp7, Bbs1, Samm50, Fbln5, C1qtnf7, Fam89b, Mast2, Adora2a, Smc6, Lrrc43,
Slc25a23, Omd, Snapc4, Pknox2, Klhl6, Myrf, L1cam, Msh3, Plat, Kcnip4, Mbnl3, Gramd1b, Dixdc1, Cd36
